Organism: Homo sapiens
Source: Harmonizome dataset HPO Gene-Disease Associations
Set type: phenotype
Association: gene-phenotype associations by mapping disease genes to disease phenotypes
Measurement: association by data aggregation

Genes (47):
AFG3L2, AHI1, APTX, ARL13B, ATXN2, B9D1, BCR, BRAF, CC2D2A, CEP290, CEP41, CLPP, CPLANE1, CRKL, CSPP1, DLAT, EXOSC3, GBA1, HARS2, HSD17B4, IFT172, INPP5E, KIF7, LAMA1, LARS2,
MAPK1, MKS1, MRE11, NPHP1, OFD1, PDE6D, PIK3R5, RPGRIP1L, SETX, SPR, TCTN1, TCTN2, TCTN3, TMEM138, TMEM216, TMEM231, TMEM237, TMEM67, TREM2, TYROBP, ZC4H2, ZNF592

Gene list: oculomotor apraxia
Inability to follow objects visually with compensatory head movements, decreased smooth pursuit, and cancellation of the vestibulo-ocular reflex. (Human Phenotype Ontology, HP_0000657)
Link: http://compbio.charite.de/hpoweb/showterm?id=HP:0000657
